# protein heterotetramerization

Organism: Bos taurus
Source: Gene Ontology annotations
Aspect: biological process
Evidence codes: IEA electronic annotation; ISS sequence or structural similarity

The formation of a protein heterotetramer, a macromolecular structure consisting of four noncovalently associated subunits, of which not all are identical.

Genes annotated directly (5):
- CBR4 (carbonyl reductase 4): involved in, ISS; IEA
- CPSF6 (cleavage and polyadenylation specific factor 6): involved in, IEA; ISS
- KRT10 (keratin 10): involved in, IEA; ISS
- NUDT21 (nudix hydrolase 21): involved in, IEA; ISS
- PKD2 (polycystin 2, transient receptor potential cation channel): involved in, ISS

Genes annotated directly: involved in, IEA (7):
- CPSF7 (cleavage and polyadenylation specific factor 7)
- FARSB (phenylalanyl-tRNA synthetase subunit beta)
- GRIA3 (glutamate ionotropic receptor AMPA type subunit 3)
- HSD17B8 (hydroxysteroid 17-beta dehydrogenase 8)
- KRT1 (keratin 1)
- PKD1 (polycystin 1, transient receptor potential channel interacting)
- RRM1 (ribonucleotide reductase catalytic subunit M1)

Identifier: GO:0051290
Synonyms: protein heterotetramer assembly; protein heterotetramer biosynthesis; protein heterotetramer biosynthetic process; protein heterotetramer formation
Parent terms: is a protein tetramerization; is a protein heterooligomerization
